# oral cavity carcinoma in situ

Organism: Danio rerio
Source: Alliance of Genome Resources disease annotations
Evidence codes: IEA electronic annotation

An in situ carcinoma of the oral cavity that is located in the epithelium. It is the most common cause of leukoplakia and associated with the development of squamous cell carcinoma.

Associated genes (1):
- nuf2 (UF2 component of NDC80 kinetochore complex): marker via orthology, IEA based on NUF2 (Hsa)

Identifier: DOID:0050610
Parent terms: is a head and neck carcinoma; is a mouth disease; is a oral cavity cancer; is a in situ carcinoma
